chromatin organization (GO:0006325)
Rattus norvegicus, miEAA, GO Annotations indirect mature

microRNAs (15):
- rno-miR-124-3p
- rno-miR-138-5p
- rno-miR-140-5p
- rno-miR-141-3p
- rno-miR-145-5p
- rno-miR-181a-5p
- rno-miR-200a-3p
- rno-miR-21-5p
- rno-miR-29a-3p
- rno-miR-30a-5p
- rno-miR-30b-5p
- rno-miR-30c-5p
- rno-miR-34a-5p
- rno-miR-93-5p
- rno-miR-9a-5p
